Transcription factor: HES2 (hes family bHLH transcription factor 2)
Species: Homo sapiens
Database: ChEA3 tissue library, hematopoietic
Content: genes co-expressed with the factor in samples of this tissue

Co-expressed genes (300):
CTD-2521M24.4, GJC1, SSTR2, RP11-307A17.2, ZNF556, GGT6, TMEM213, RIMS2, CHST6, TSPAN10, CH17-60O17.11, IGHVII-44-2D, ADAM29, CHDH, FAM177A1, TRIM16L, GSDMB, PIGR, SYNPO2L, PLPP2, MOBP, AC016712.1, MOGAT3, PDE4C, CA5A,
CCDC24, DACT3, SH2D3A, TIPE3, ZNF713, HAMP, GPR157, ARPIN, PCDHB1, TYRO3, SPOCD1, AC008914.1, CIMIP5, SLC29A4, NPFFR1, CFAP54, RP11-382D8.5, P2RX5-TAX1BP3, TCF23, INSYN1, DRAXIN, KCNJ5, CATSPERG, TLCD2, ZNF382,
MDS2, SCN3B, TSLIG3C, GHR, BNIP3P28, CROCCP3, DOCK8-AS1, SLC14A2, IYD, RP11-15G8.1, KLF2P4, SAMD5, TNFRSF9, DENND2A, SRCIN1, AC073065.3, PATJ, LRRC36, CTRC, STRC, ZNF716, ADAMTS4, PRKN, CPA4, ZNF843,
HMGB1P39, TRPM6, ZNF793, SLC28A2, ZNF414, FBXO27, SULT2A1, GALR1, EPPIN, DISP2, TFAP4, GLB1L3, TACC2, RPS20P22, SLC7A14, RP11-286N22.8, YWHAQP5, HAP1, ATP6V0D2, PCDHA4, FITM2, TMEM169, CTC-281F24.3, MYH7B, USHBP1,
RP11-333E13.4, SLC1A6, KIR3DX1, MARVELD3, SIM2, COQ6, LGI1, RBM22P2, KCTD19, CATSPER2, CNDP1, TMEM130, ATCAY, WTIP, PROSER3, ZNF490, AC093826.1, OTUD7B, PLA2G4C, NR1I3, KCNK3, FER1L4, ACBD7, CA6, CFAP74,
ACSM2A, FBXO48, CACNG8, DMC1, NME7, PECR, EFCAB12, RP1-217P22.2, IQANK1, SLC60A2, CYP4F8, WNT9B, EFCAB10, BMPR1A, RP11-58E21.1, TRIM73, HCAR1, KCNA7, ABCA8, ZNF969P, SCRG1, SPIRE2, L2HGDH, CATSPER2P1, TRUB2,
GTF2IRD1, ADGRF1, POU2F3, GPR83, OR4A14P, KSR2, GFOD2, IGHVII-30-43, SHISA9, FBLIM1, XDH, RFTN2, CCDC27, HSD17B2, RP5-961K14.2, GDPGP1, KCNH6, SOX13, C6orf141, CHST5, ZBTB8A, DENND2C, PRSS27, PCDHA10, SCIN,
GEMIN6, EML1, CFAP221, CAMK2B, F2RL3, TMEM145, PRR27, MYO15A, ZNF483, CTCFL, ZNF554, GPX2, GTF2IRD2, AL049794.1, PTGR2, NOS1, DAPK2, NMNAT1, SYT5, SLC24A2, TMEM52B, SLC13A4, ANKRD30BP2, LINC03042, FFAR4,
FLT3LG, CDKL5, RGS9, GREB1, VSTM4, NECTIN4-AS1, WDR31, C5AR2, SLC52A1, KB-1980E6.2, SLC35E3, ZNF620, C3orf70, FTLP3, TMC2, ANKS4B, LASP1NB, SLC25A16, RP1-34L19.1, STMND1, ARHGAP29, FUT2, DMWD, ASB18, RP11-617J18.1,
FRMPD1, SPATA17, CDH17, PRELP, KCNMB1, AACS, OPA3, AKR1D1, PKD1L2, RPLP0P2, HTR1D, RILPL1, ZBTB8B, SPACA6, CACNA1A, ZFP14, STPG1, SLC51A, CCR4, ONECUT3, OBSCN-AS1, THAP12P4, NPHP1, TTYH1, RSPH10B2,
MANSC1, DSG3, DDX25, ZNF519, ARHGEF4, SEC14L6, MAS1, AP002962.1, TNNT2, TMEM78, OPRD1, FARP1, PGBD5, A1BG, ADCY2, GYG2P1, ITIH5, PROM2, MRPS17P1, SPATA6L, PRR19, CMB9-22P13.1, AL354828.2, GK5, SLC47A1,
KLC3, LRRC74B, HRH1, KCNJ6, DNAJC22, HERC2P8, AMN1, TMEM134, RSPH1, UQCRHL, ZNF774, CDH15, HUNK, C2orf92, ZNF707, AMD1P4, RP11-787P24.4, RP3-449O17.1, RP11-44F14.1, MYCBPAP, RSPH10B, MOCS3, CATIP, VN1R4, MS4A10
